Set: Field CA3, stratum radiatum
Species: Mus musculus
Database: Enrichr library Allen Brain Atlas
Set type: genes expressed above or below the brain average in a brain structure
Resource: http://www.brain-map.org/

Up-regulated or higher (342):
Klhl26, Sh3gl1, Rps6kl1, Anxa11, Dock10, Chst10, Popdc1, Snx31, Siral2, Chrd, Gabrr2, C9ORF3, Il1r1, Gdap2, B4galt6, Myo5b, Gnptab, Arhgef25, Vps26c, Allc, Ncor1, Gpatch8, Cttn, Cidea, Pcdh20,
Sema3e, Gnao1, Tdo2, Kctd12, Tnfaip8l3, C19ORF52, St7, Camk1d, Fat4, Crispld1, Arhgef26, Slc39a6, Pycr2, Slc44a5, Ipo13, Copb2, Mas1, Ensa, Rpusd3, Ube2g2, Tent4b, Elk1, Mgat4c, Cpne2, Spink8,
Chl1, Sipa1l3, Ehd3, Gpr161, Grik4, Zfp706, Lats2, Ipo11, Mapk7, Wnt7b, Hmox2, Afdn, Traip, Recql4, Kcnq5, Syncrip, Slc36a2, Ralgps2, Gpc4, Pex7, Hnrnpul2, Nsmce3, Errfi1, Bace2, Nek1,
Get4, Dars1, Porcn, Tmem8b, Tmem106b, Gls, Spns2, Rpl22, Arpc5, Mmd2, Nr4a3, Slc26a4, Nvl, Sdcbp, Arl15, Alx4, Habp2, Ei24, Tyr, Nectin1, Wfdc2, Ccnd2, Septin9, Stc2, Asphd2,
Mrpl11, Rapgef2, Clstn2, Ntf3, Fam107a, Dnaja4, Flrt3, Tk2, Dnajc16, Auts2, Rnf182, Trps1, Rspo1, Neu1, KIAA0247, Dhx33, Zfp609, Grin2a, Htr3a, Slc9a2, Fyn, Thop1, Kit, Echdc2, Frzb,
Chst2, Nt5dc3, Ak5, Trhde, Borcs5, Smoc2, Neurod6, Acsl4, Bok, Lnx1, Txnl4b, Dscaml1, Morc3, Nectin3, Kcng3, Thsd4, Telo2, Fgf13, Eif4e3, Slc9a4, Foxk1, Cbl, Mmgt1, Tsc2, Uhrf2,
Zswim2, Tnfrsf25, Rbm22, Gabra2, Dcc, Dyrk2, Epha7, Pmm1, Psmc3, Arf3, Nrp1, Ust, Btbd3, Tor1a, Mfap3, Clock, Mylk3, KIAA2022, Thyn1, Ogfrl1, Prkca, Ppib, Faah, Clvs2, Islr2,
Orai2, Mgat4a, Ern2, Stim2, Zdhhc23, Hes1, Laptm5, Rnf128, St6galnac2, Rps7, Dock4, Efna3, Ifngr2, Foxn2, Raver2, Sgip1, Osbpl6, Dyrk1a, Iyd, Glrx2, Rasl11a, Kctd6, Tomm34, Rbm11, Cpne4,
Bcas2, Crlf1, Ptprg, Zmat2, Itga7, Kpna3, Pkp2, Qtrt1, Prkag2, Arid1b, Fam13c, Ociad2, Dsp, Crtac1, Homer3, Kcnj13, Flad1, Calhm5, Htr4, Trpc4, Lrfn2, Cnksr2, Coq8a, Fam162a, Epha4,
Nt5m, Rab8b, Olfml2b, Galnt17, Hdac1, Katna1, Ccbe1, Zmym4, Cdc26, Vit, Zfc3h1, Akap13, Rerg, Unc5c, Thbs3, Mfsd2a, Npy2r, Rgs14, Tada1, Tgfb2, Tnrc6c, C21ORF91, Ift46, Iqgap2, Kbtbd2,
Lrrc8d, Rsf1, Atp13a3, Setd5, Rchy1, Dlat, Nars2, Sctr, Wfikkn2, Htr6, Derl1, Prss35, Zfp652, Arhgap39, Chchd5, Ak4, Crim1, Lrrn2, Kcnj6, Mindy3, Pcgf6, Ppp1r9b, Foxg1, Kctd4, C18ORF8,
Ccdc85a, Tns3, Rpn1, Srsf6, Zeb2, Pdlim5, Rnft2, ZNF189, Atp6v0a1, Srsf7, Klhl3, Ca12, Gse1, Gabra5, Ptov1, Zap70, Snta1, Rmnd1, Nr3c2, Pip5k1b, Sh3bp5, Btbd9, Ahcyl2, Shisa6, Crx,
Rab3ip, Tnpo3, Dennd2b, Nfyb, Zbtb20, Vamp2, Sh3rf1, Ppfia2, Thra, Wdr12, Dr1, Zxdc, Cdh9, Il12a, Actr3, Abhd15, Cpt1c, Dcakd, Lman2l, Col4a2, Socs2, Ptp4a2, Fgfr1op2, Zfp277, Lpl,
Ngf, Golga2, Cnih2, Tmem9b, Tfr2, Chst11, Cacng8, Ubxn4, P2rx7, Rxfp3, Gsto1, Epn2, Pfn1, Cyp7b1, Itgbl1, Slc4a7, Gtf3c2

Down-regulated or lower (364):
Cdyl2, Kcnh2, Pacsin3, Impdh1, Klhl1, Cdh7, Gpr153, Pip5kl1, Cd48, Bend5, Rap2c, FAM205A, Adamts16, Fbxo3, Mapk6, Tm9sf4, Rpa2, Prokr2, Plcb4, Ampd3, Yars2, Myh14, Rabif, Frs3, Mrgprd,
Scg2, MGC50722, Lin28b, Pglyrp1, Pbx3, Nova1, Adamts2, Enpp2, Rab31, Rasgrp2, Cdk5, Evl, Npffr2, S100b, Il17rc, Mvk, Isyna1, Elf3, Selp, Tapbp, Hjurp, Cpne3, Cdk18, Pld5, Gmnn,
Cldn12, Asb9, Tmem41b, Arhgef15, Nts, Rassf4, Ethe1, Padi4, Spata9, Tshz2, Ptchd1, Amotl1, Tmem63a, LOC81691, Tmem163, Ebf3, Cntn5, Ankrd34c, Arl10, Txndc17, Mboat1, Galnt13, Hivep1, Gpr139, Gpr75,
Vasp, Itga2, Gimap8, Cacna2d2, Brca1, Tpbg, Zfp598, Aicda, Kif5a, Ptger1, TAS2R41, Vegfb, Cit, Asb15, Iqcf1, Pik3c2b, Grin3a, Hcn2, Wdfy4, Adora3, Ddah1, Fam20c, Immp2l, Mid1, Rgs17,
S1pr2, Zfp879, Myo10, Bbs10, Lrig1, Noc3l, Meox2, Bpi, Hes3, Slc38a1, Calcr, Lims2, Rinl, Thtpa, Ebi3, Tmem185a, Gria4, Gabrg1, Sv2c, Kazn, Rnf13, Creb3l1, ZNF208, Lman1l, F2rl2,
Serpina11, Angptl3, Gabrq, Cdkn1a, Hsf4, Pkmyt1, Ehd4, Grm3, Acsm4, Rbms1, Blvra, Amy2b, Plp1, Agbl2, Samd4, Rit2, Cer1, Lgr5, Pym1, Hmgb4, Mrap2, Rnd2, Grtp1, Lingo4, Tgfb1,
Dnlz, Abhd4, Plekha7, Zdhhc9, Septin4, Lfng, Pappa2, Tfap2d, Usp50, Plk3, Sox17, Apc2, Adamtsl2, Nxph4, Camk2d, Gtf2ird1, C3ORF67, Rasa4, Trim66, Abcc12, Apln, Klhl25, Tead4, Gpx3, Arhgap36,
Sorcs1, Aldh1a2, Cdh18, Irx3, Igsf9b, Tfpi, Slc12a3, Gabra3, Slc17a6, Ubd, LHFP, Jup, Ier3, Astn2, Isoc1, Slc6a11, Hip1r, Ttc39a, Dennd2c, Zdhhc22, Kirrel1, Vat1l, Grip2, Mest, Prkca,
Fkbp10, Golt1a, SERPINB1, Rnd1, Lhfpl3, Cul4b, C17ORF74, Sema3f, Mapk12, Bcl2, Grb7, Sftpc, Pacc1, Ptf1a, Macroh2a2, Atp1b3, Wt1, Slc34a2, Septin10, Dct, Galnt12, Ptgfr, Palb2, Hs6st2, Mid2,
Chrna4, Rcan2, Msl1, Nt5dc1, Tcf21, Jam2, Chrm2, Cntn6, Gjb3, Mmrn2, Krt26, Glra1, Pdgfrl, Catsper2, Gpx5, Pilra, Ctnna3, Lpin1, Nme5, Oat, Gata3, Hoxc6, Samd11, Eif2ak1, Sema6a,
Rims3, Cdhr3, Shisal2b, Paip2b, Elmo1, Sh2d1b1, Smtnl2, Vat1, Dhrs13, Nynrin, Atg16l2, Grm8, Got1l1, Ret, Tmtc4, Pitpnm3, Podxl2, Sesn3, Polk, Fhod3, Myc, Hoxb6, Fgf23, Lctl, Mab21l1,
Sik3, Whrn, Plp2, Prrx2, Anxa5, Dscam, Col24a1, Rnase9, Kctd8, Phactr4, Coro6, FAM127A, Itih3, Coro2a, Avil, Hoxb13, Bbox1, Als2cl, Gpr6, Vwa5b2, Isl1, Slc8a3, Edil3, Klk6, Erg,
Col16a1, Myot, Deptor, Ntm, Pamr1, Gipc2, Pmp22, Arhgef40, Unc45b, Tmem39a, Slc25a15, Grb10, Fkbp6, Tmem65, Minar1, Dnajb4, Utrn, Dsg3, Tmod1, Sdsl, Fsd1, Tspan32, Spp1, Arhgef10l, Pigz,
Ebf2, Slc18a2, Clcn5, Lhx5, Catsper3, Abca2, Hhatl, Ptgds, Cst8, Uts2, Bmx, Sdc2, Fign, Ttll9, Cngb3, Rgs6, Gpld1, Ppp4r1, Arrb1, Hlx, Cacng4, Gucy1a1, Plcxd2, Alms1, Plaat1,
Traf5, Isg15, Xkr6, Nudt4, Prr5l, P2ry14, Fa2h, Kcnh8, C20ORF194, Cdc42ep3, Pcdha7, Kcnt1, Akap12, Ccl17
